# ganglioside metabolic process

Organism: Danio rerio
Source: Gene Ontology annotations
Aspect: biological process
Evidence codes: IDA direct assay

The chemical reactions and pathways involving ceramide oligosaccharides carrying in addition to other sugar residues, one or more sialic acid residues.

Genes annotated directly (3):
- neu3.3 (sialidase 3 (membrane sialidase), tandem duplicate 3): acts upstream of or within, IDA PMID:17708749
- neu3.1 (sialidase 3 (membrane sialidase), tandem duplicate 1): acts upstream of or within, IDA PMID:17708749
- neu4 (sialidase 4): acts upstream of or within, IDA PMID:17708749

Further genes annotated to more specific terms (7):
b4galt5, st6galnac5a, st6galnac5b, st3gal2, neu3.5, st3gal1l, b4galnt1b

Identifier: GO:0001573
Synonyms: ganglioside metabolism
Parent terms: is a ceramide metabolic process; is a glycosphingolipid metabolic process
Child terms with annotated genes: ganglioside biosynthetic process (6); ganglioside catabolic process (1)
